Gene list: regulation of extracellular matrix organization
Species: Homo sapiens
Database: Harmonizome dataset GO Biological Process Annotations 2025
Description: Any process that modulates the frequency, rate or extent of extracellular matrix organization. (Gene Ontology, GO_1903053)
Link: http://amigo.geneontology.org/amigo/term/GO:1903053
Set type: biological process
Association: gene-biological process associations from curated gene annotations
Measurement: association by literature curation

Genes (25):
AEBP1, AGXT, ANGPTL7, AXIN2, C1D, DDR1, DDR2, EFEMP2, FGFR4, GLMN, LAMA1, LAMA2, LAMB1, LAMC1, LMNB2, NID1, NOTCH1, PRDM5, RB1, RECK, RIC1, RUNX1, SLC2A10, TIE1, ZNF469
